PD129220
Homo sapiens, Probes & Drugs

Targets (4):
- GHSR (growth hormone secretagogue receptor): biochemical pActivity 6.24
- MC3R (melanocortin 3 receptor): biochemical pActivity 6.47; cellular pActivity 6.15
- MC4R (melanocortin 4 receptor): biochemical pActivity 7.75; cellular pActivity 7.25
- MC5R (melanocortin 5 receptor): cellular pActivity 6.22
